Organism: Rattus norvegicus
Source: Alliance of Genome Resources disease annotations
Evidence codes: IEA electronic annotation

Associated genes (1):
- Ctnnb1 (catenin beta 1): implicated via orthology, IEA based on CTNNB1 (Hsa)

Disease: exudative vitreoretinopathy 7
An exudative vitreoretinopathy that has material basis in heterozygous mutation in the CTNNB1 gene on chromosome 3p22.1.
Identifier: DOID:0080264
Synonyms: EVR7
Parent terms: is a exudative vitreoretinopathy; is a autosomal dominant disease
